inner CP in rostral cingulate cortex
Homo sapiens, Harmonizome dataset Allen Brain Atlas Prenatal Human Brain Tissue Gene Expression Profiles

Set type: tissue
Association: gene-tissue associations by differential expression of gene across tissues
Measurement: gene expression by microarray

High expression (415):
SPRR2D, TM6SF1, SLC5A8, E2F3, KRTAP27-1, NFKBIE, SPRY2, SPRR2A, SSTR5, PAGE1, RNF19B, SSTR2, SPRR2C, GRPEL1, FAM9B, ZNF277, FAM47B, CCND3, LGSN, OR7G3, LINC02912, GUCY2C, ZNF239, MAN2A1, LLGL2,
FATE1, FASTKD1, MASP1, SH3GL2, AXIN2, TBK1, HSD11B1, PLK3, TRPC5, G6PC2, RPA4, CDIPT, CNKSR2, SOCS2, BTN3A1, GRB2, SOWAHB, MIR137HG, NR4A3, ANO4, SLC39A14, ADAMTSL3, DTD2, SFXN3, LDB2,
CHPT1, LINC00938, CRYGS, SERPINI1, SPRR2E, CEP15, BLID, ATP1A1, OXSM, SEH1L, FBXO4, ACVR1B, DNM3, FSD1L, NRAP, LDAF1, NUP42, EIF2A, SYNGAP1, CALHM3, SLC30A9, PTK2B, RNF41, CAPN11, RPS6KA3,
LPL, LYSMD2, HDAC9, DGAT2L6, METTL9, EXOC1, WASF1, NTF3, OR4C45, GDF6, LGALS8-AS1, SAG, ZNF569, MEN1, CDC5L, KCNN2, CSNK1A1, MTG2, GATA4, SERINC3, ETV5, CEP63, SULF1, SOWAHC, TADA1,
METRNL, UXS1, RAB4B, FAM177B, LOC284242, HSD17B12, EPS8, PRKAR2B, DCAF4L2, GNAO1-AS1, ANKMY2, MROH2A, BPHL, SPRED3, TBX22, FDCSP, TSC22D1, EFCAB7, ACTR3B, MSMO1, SLC19A4P, RALYL, ELMO1, PDCL2, PPP1R11,
ATXN7L1, SNX16, ATF4, OR5M3, LOC100132249, LYPLA2P1, JMJD1C-AS1, TAF1L, PCDHB6, SATB1, TEX264, FAM174C, CLASP2, TXK, AADACL4, SEMA3C, DEFB107B, OR2D3, NPY5R, SLC22A12, BFAR, ADISSP, GDI2, SCN4A, TNR,
ACTR3, RRAGD, PCSK6, CASQ2, ZNF605, TUBA1C, FEZF2, KCTD12, NPEPPS, LYRM1, KRTAP26-1, SLC35D4, EIF4A2, CCDC169, MIOS, ZNF780A, ATP1A4, LOC100288315, EIF2B2, KRT33A, PIK3AP1, TRIM36, ZNF32, FERRY3, CPA6,
SCP2D1, SWT1, ZNF566, POTEJ, STRADB, PTPN2, GADL1, TMEM74B, ZNF74, BECN1, GRP, MMP16, MPV17L, LOC727930, HMGCLL1, NCOA4, LRRC49, RABEPK, CLPSL2, DPYD, TTC33, KLHL14, SLC35F2, HTR2B, HDAC2,
IL18RAP, DHX29, ADAM2, LCMT2, TREH, RBMXL2, SMIM14, SHC4, BORCS8-MEF2B, ARHGEF3, LRRC40, KIF2A, CORO1B, CCDC32, ARMH1, ARMS2, TRAFD1, ADAMTS7P3, ARFGAP2, SPO11, POU2AF2, ACAT1, C8orf48, CYLC1, SPACA1,
TSEN54, PIP4K2A, NDFIP2, GOLT1B, KLHL15, GNB2, PYM1, ZMAT2, GSPT2, ELMOD1, SLC9B2, CBS, RBM44, IL12RB2, RWDD2A, TOX, GET3, DOCK4, KLF8, C1QBP, TIMM44, ZUP1, NIPSNAP1, ICA1L, MRPL49,
COCH, CCNYL1, PCDHGA7, SFXN4, DCLK1, TBCCD1, AKAP10, EIF2S1, ADAM7, CAPNS2, B3GNT2, PTP4A2, SCD5, MRPS28, ZBTB49, PSMB5, CTTNBP2, TRAPPC8, ZFP28, SOSTDC1, MFN1, NRL, NCKAP1, TAF5, AOC4P,
CRBN, SLC1A6, FAM171A2, IL36A, PAK1IP1, ZCCHC7, CLEC2A, KRT8P41, SRGAP2C, ABTB1, TUBB1, ZNF821, CYTH2, JMJD1C, ARID4A, OR2T1, TRIQK, PEX5L, ACTR3BP2, KCNMB4, PTPN9, BRCC3, KRTAP3-3, NEUROD6, LINC01003,
GNB4, SSX2IP, PRKCSH, METTL24, MUC17, TOP6BL, CEL, NRBP1, FOXRED1, GTF2B, COMMD7, ZNF793, SNX7, NXNL2, TMEM50A, AKR1C3, PART1, FRMD4B, GPR37, CDC42SE1, IFT81, IFNAR2, OR4A16, UBE2D1, CIAPIN1,
QTRT1, CRYM, SLC30A4, MOK, ATP5F1C, DYDC1, ATG13, CFAP65, AKAP11, AFF3, TMEM178A, PPP3CC, SPATA16, CANX, WDR75, KLHL8, SLC5A1, PRDX3, LOC100128108, COMMD2, LOC440434, C1GALT1, CCNC, TMEFF1, TEX11,
PTP4A1, SPNS1, FCRL1, PYGO2, ST6GALNAC4, MYH6, FLRT2, PIP5K1A, FAM135A, NUDT11, ELK1, NELL2, UBE2L6, LINC01587, NFE2L3, KRT34, AKR1C1, EFNA3, F7, OTOA, OSBP, MRPS27, DYNC1I1, LIPC, MRPS33,
DNAJB5, HLA-DOA, NTMT2, SHLD2, INTS11, SNX30, SEMA7A, IGSF8, PLEKHG7, XXYLT1, SSBP2, C8orf34, ZNF829, KLHDC3, SEMA3A, DNM1P46, ST7, SYCE1, NFE2L3P2, SLC71A1, GPR161, DEFB114, UBA3, GOLGA8IP, KRT31,
PTPRK, NOB1, CAPNS1, CLN3, USP26, LOC100190986, ALDH3A1, CD151, NIPSNAP3B, UIMC1, DRC2, PPME1, MAPK3, ASNSD1, ZNF596

Low expression (346):
TYROBP, FAM222A, CASP1, RAB41, HBZ, CBX5, CEBPD, GASK1B, CD74, GLG1, SYK, ADAMTS5, PHLPP1, SMAD6, RHBDL3, ITGB2, HSD17B1, TENT5A, SLC6A1, MC3R, FAT1, DCBLD2, ZNF469, PARVG, TNRC6A,
MIR4435-2HG, FBLN5, PDGFRB, TRPS1, CNN2, LST1, OLFML2A, IL13RA1, SIPA1L2, TYR, LAMA1, DYNLL2, AEBP1, LOC100133091, FOXO1, NUP210L, HEXIM1, COX7A1, NFATC1, TIMM50, TMPRSS9, SAMD4A, IL17RA, PHGDH, P2RX4,
EMP2, INAVA, PDCD4-AS1, RHBDF2, POLR3B, CREB3L2, SLC25A37, LHFPL6, C2, LILRA3, ELN, BTBD3, OVOS1P, RXRA, OTP, ANGPTL2, TMC6, BNC2, SENP2, SLC25A18, CDCA3, B3GNT9, CALR, SLC22A6, GNGT2,
WDFY4, TNFRSF1A, CRABP1, HMOX1, CX3CR1, BSPRY, TYMSOS, PPP1R1C, ALOX5AP, HBM, ZDHHC21, KIF12, RNF144B, SSPN, HLA-DPB1, NEFH, STOX2, DEPP1, TST, COL1A2, DENND1C, C1orf198, OLR1, POU2F1, ACSM5,
TRABD2A, MNX1-AS1, TXNRD3, SOX1, SLC6A8, UHRF1, EEIG1, ADD3, AR, TNFSF10, SLC9A9, SERPINE1, TBC1D27P, IFI27, NINJ1, BORCS8, DLEU1, ROR1, PRMT2IP, HBD, HMCN1, CIROZ, SOX9-AS1, SPG11, SLC7A7,
CPA3, APOBEC3F, TCF19, ENPP2, DARS2, IRAG1, CSF1R, ADAP2, PREX1, SPP1, PRDM16, DGCR2, S100A4, ZMYND12, SOCS1, UFSP2, EMILIN2, CHCHD7, FZD8, A2M, HSPA2, KIF2C, PCDH18, RAC2, C1orf116,
MTM1, NTNG1, CCNJL, ISG15, DOCK11, ACKR3, HBB, NOTCH1, SLC27A6, PLCE1, HBA2, SLC37A2, ZNF366, CARD6, H4C16, TNS3, CFTR, NLGN4X, PYCARD, JAK1, PLCG2, MOV10, H3-5, GZMB, CHRM4,
CYP1B1, FRS2, PPP1R3C, C3AR1, SLC15A3, PSME2, SLIRP-OT1, CIRBP-AS1, MEIS1, GJA1, ZNF157, LTBP1, PPP1R3B, TAPT1-AS1, ASL, JUNB, ABTB2, GALT, SACK1D, FOLR2, SERF2, TPGS2, MIS18BP1, PIGC, GAREM2,
IL20RB, MADCAM1, DOCK1, IRF9, IQSEC1, IRF5, PLEK2, MCM3, THSD4, SOX2, C1QB, GPIHBP1, GLIS1, BTG1, KRTAP10-10, GINS4, ARHGAP17, PAM, TP53I13, STAT3, ARHGAP10, ZHX2, ECHDC2, C1QC, TSPAN11,
GLI1, FCGR3A, PARVA, ATP11A, ANO1, PIK3R6, SLC2A4RG, HBA1, CTSV, ELAVL1, C5orf52, SNCAIP, VAV1, SIX3, BPIFA1, LRP4, DISC1, DNMT3A, SLC35G2, OR9Q2, APBB1IP, LAIR2, PGA3, TSPEAR, COL5A1,
VSIG4, CD300A, ZFP36, ERBB2, CREBL2, GLIS3, RPLP1, TRIP6, PIP5K1B, BARD1, OAZ3, OGN, DCAF12L2, HTRA3, ITGB4, AHSP, APOL6, HBG1, IGSF1, ORAI3, CD248, RAB34, GMFG, RTP4, CD53,
SIX4, VWA5A, ELFN1, ENOX2, MICALL2, PRR5L, FST, FGFR3, PLA2G4E, ACBD6, BCHE, FCGRT, PEG10, S100A11, KDSR, LINC01096, ZFP36L1, EIF1, DENND5A, COL1A1, TP53TG1, STEAP3, PDLIM5, CHRD, C19orf38,
MRPL23, FNBP1, CXCL12, ANXA2P3, ATF3, ALAS2, MT2A, ATP1A2, SLC46A3, ONECUT2, PLOD2, FOXJ1, RBBP5, APEX2, SIPA1, CASP4, TYMS, PLD1, RNASET2, IL3RA, CDKN1A, HIGD1C, SLC25A44, POFUT2, TM9SF4,
DDC, NLGN4Y, FSTL4, CCDC191, RENBP, LGALS1, FAM120C, HYPK, PAG1, MAPK1IP1L, TPM2, RASAL3, SALL2, ZNF735, DEXI, FREM2, CYP4F35P, ACY3, GYPB, C3, SOX21
